Organism: Homo sapiens
Source: Harmonizome

## female pronucleus assembly
Assembly of the haploid nucleus of the unfertilized egg. (Gene Ontology, GO_0035038)
Genes: WEE2

## metanephric nephron morphogenesis
The process in which the anatomical structures of the metanephric nephron are generated and organized. A metanephric nephron is the functional unit of the metanephros. (Gene Ontology, GO_0072273)
Genes: WNT4

## regulation of neuronal action potential
Any process that modulates the frequency, rate or extent of action potential creation, propagation or termination in a neuron. This typically occurs via modulation of the activity or expression of voltage-gated ion channels. (Gene Ontology, GO_0098908)
Genes: IFNG

## regulation of exocyst assembly
Any process that modulates the frequency, rate or extent of exocyst assembly. (Gene Ontology, GO_0001928)
Genes: RALB

## activation of meiosis
Any process that starts the inactive process of meiosis. (Gene Ontology, GO_0090427)
Genes: CAMK2B, MSX1, MSX2, PLCB1

## closure of optic fissure
The closure of the temporary ventral gap in the optic cup that contributes to its shaping. (Gene Ontology, GO_0061386)
Genes: PHACTR4, SOX11

## regulation of polarized epithelial cell differentiation
Any process that modulates the frequency, rate or extent of polarized epithelial cell differentiation. (Gene Ontology, GO_0030860)
Genes: AHI1, NUMB

## negative regulation of mast cell degranulation
Any process that stops, prevents, or reduces the rate of mast cell degranulation. (Gene Ontology, GO_0043305)
Genes: CD300A, FOXF1, HMOX1, RABGEF1

## interleukin-1 beta production
The appearance of interleukin-1 beta due to biosynthesis or secretion following a cellular stimulus, resulting in an increase in its intracellular or extracellular levels. (Gene Ontology, GO_0032611)
Genes: CASP1, IL1B, MR1, NLRP3, PYCARD, TNFAIP8

## dadp catabolic process
The chemical reactions and pathways resulting in the breakdown of dADP, deoxyadenosine diphosphate (2'-deoxyadenosine 5'-diphosphate). (Gene Ontology, GO_0046057)
Genes: NUDT18

## positive regulation of cellular senescence
Any process that activates or increases the frequency, rate or extent of cellular senescence. (Gene Ontology, GO_2000774)
Genes: CDKN2A, HMGA1, HMGA2, SIRT1

## positive regulation of glycogen catabolic process
Any process that activates or increases the frequency, rate or extent of the chemical reactions and pathways resulting in the breakdown of glycogen. (Gene Ontology, GO_0045819)
Genes: ADRA1B, PHKG2

## trna 5'-leader removal
Generation of the mature 5'-end of the tRNA, usually via an endonucleolytic cleavage by RNase P. (Gene Ontology, GO_0001682)
Genes: POP1

## n-terminal protein lipidation
The covalent attachment of a lipid group to the amino terminus of a protein. (Gene Ontology, GO_0006498)
Genes: MAP6D1, NMT1, NMT2, PPM1A, PPM1B

## positive regulation of phospholipid efflux
Any process that activates or increases the frequency, rate or extent of phospholipid efflux. (Gene Ontology, GO_1902995)
Genes: ABCA7, APOE

## hypothalamus cell differentiation
The differentiation of cells that will contribute to the structure and function of the hypothalamus. (Gene Ontology, GO_0021979)
Genes: HAP1, OTP, POU3F2, PROP1

## regulation of testosterone secretion
Any process that modulates the frequency, rate or extent of testosterone secretion. (Gene Ontology, GO_2000843)
Genes: TMF1

## protein linear polyubiquitination
A protein ubiquitination process in which a linear polymer of ubiquitin, formed by the amino-terminal methionine (M1) of one ubiquitin molecule and by the carboxy-terminal glycine (G76) of the next, is added to a protein. (Gene Ontology, GO_0097039)
Genes: RBCK1, RNF31, SHARPIN

## neuronal signal transduction
The process in which an activated neuronal cell receptor conveys information down a signaling pathway, resulting in a change in the function or state of a cell. This process may be intracellular or intercellular. (Gene Ontology, GO_0023041)
Genes: KCNA1, NLGN1, P2RY11

## er to golgi ceramide transport
The directed movement of a ceramide from the endoplasmic reticulum (ER) to the Golgi. Ceramides are a class of lipid composed of sphingosine linked to a fatty acid. (Gene Ontology, GO_0035621)
Genes: CERT1, PLEKHA8

## peptidyl-aspartic acid modification
The modification of peptidyl-aspartic acid. (Gene Ontology, GO_0018197)
Genes: ASPH, HIF1AN

## nephrogenic mesenchyme morphogenesis
The process in which the anatomical structures of a nephrogenic mesenchymal tissue are generated and organized. Nephrogenic mesenchyme is the tissue made up of loosely connected mesenchymal cells in the nephron. (Gene Ontology, GO_0072134)
Genes: BMP7, SMAD4

## microtubule-based peroxisome localization
The microtubule-based process in which a peroxisome is transported to, and/or maintained in, a specific location. A peroxisome is a small membrane-bounded organelle that uses dioxygen (O2) to oxidize organic molecules. (Gene Ontology, GO_0060152)
Genes: PEX1, PEX13

## meiotic metaphase plate congression
The cell cycle process in which chromosomes are aligned at the metaphase plate, a plane halfway between the poles of the meiotic spindle, during meiosis. (Gene Ontology, GO_0051311)
Genes: MLH1

## morphogenesis of a polarized epithelium
The morphogenetic process in which the anatomical structures of a polarized epithelium are generated and organized. A polarized epithelium is an epithelium where the epithelial sheet is oriented with respect to the planar axis. (Gene Ontology, GO_0001738)
Genes: AHI1, LAMA5

## alditol biosynthetic process
The chemical reactions and pathways resulting in the formation of alditols, any polyhydric alcohol derived from the acyclic form of a monosaccharide by reduction of its aldehyde or keto group to an alcoholic group. (Gene Ontology, GO_0019401)
Genes: GOT1, LEP, PCK1

## protein urmylation
Covalent attachment of the ubiquitin-like protein URM1 to another protein. (Gene Ontology, GO_0032447)
Genes: CTU1, CTU2, MOCS3, URM1

## protein linear deubiquitination
A protein deubiquitination process in which a linear polymer of ubiquitin, formed by the amino-terminal methionine (M1) of one ubiquitin molecule and by the carboxy-terminal glycine (G76) of the next, is removed from a protein. (Gene Ontology, GO_1990108)
Genes: OTULIN

## negative regulation of blood vessel remodeling
Any process that decreases the rate, frequency or extent of blood vessel remodeling, the reorganization or renovation of existing blood vessels. (Gene Ontology, GO_0060313)
Genes: CST3

## regulation of pancreatic a cell differentiation
Any process that modulates the frequency, rate or extent of pancreatic A cell differentiation. (Gene Ontology, GO_2000226)
Genes: HES1


Collection: GO Biological Process Annotations 2015
